Organism: Homo sapiens
Source: Gene Ontology annotations
Aspect: biological process
Evidence codes: TAS traceable author statement

Genes annotated directly (1):
- TNP1 (transition protein 1): involved in, TAS PMID:12743712

GO term: sperm DNA decondensation
Unwinding of the condensed nuclear chromatin of an inactive male pronucleus after fertilization.
Identifier: GO:0035041
Synonyms: sperm chromatin decondensation
Parent terms: is a chromatin organization; part of male pronucleus assembly
